# MP_SPLEEN_HYPOPLASIA

Organism: Mus musculus
Source: MSigDB 2026.2.Mm, Mammalian Phenotype Ontology

decrease in the number of normal cells in normal arrangement in the spleen, typically resulting in decreased size

Members (122):
- Nhej1 (non-homologous end joining factor 1)
- Tbc1d32 (TBC1 domain family, member 32)
- Il7 (interleukin 7)
- Dcun1d1 (defective in cullin neddylation 1 domain containing 1)
- Zfpm1 (zinc finger protein, multitype 1)
- Tk1 (thymidine kinase 1)
- Trat1 (T cell receptor associated transmembrane adaptor 1)
- Btk (Bruton agammaglobulinemia tyrosine kinase)
- Arhgap1 (Rho GTPase activating protein 1)
- Col10a1 (collagen, type X, alpha 1)
- Sirt6 (sirtuin 6)
- Sgpl1 (sphingosine phosphate lyase 1)
- Dock2 (dedicator of cyto-kinesis 2)
- Elavl1 (ELAV like RNA binding protein 1)
- Qsox1 (quiescin Q6 sulfhydryl oxidase 1)
- Bag3 (BCL2-associated athanogene 3)
- Pbx1 (pre B cell leukemia homeobox 1)
- Dnai1 (dynein axonemal intermediate chain 1)
- Nfat5 (nuclear factor of activated T cells 5)
- Megf8 (multiple EGF-like-domains 8)
- Blnk (B cell linker)
- Jak3 (Janus kinase 3)
- Nkx2-5 (NK2 homeobox 5)
- Ahr (aryl-hydrocarbon receptor)
- Slc25a46 (solute carrier family 25, member 46)
- Rassf5 (Ras association (RalGDS/AF-6) domain family member 5)
- Arid5b (AT-rich interaction domain 5B)
- Pclaf (PCNA clamp associated factor)
- Ciroz (ciliated left-right organizer protein containing ZP-N domains)
- Esr2 (estrogen receptor 2 (beta))
- Prkdc (protein kinase, DNA activated, catalytic polypeptide)
- Il7r (interleukin 7 receptor)
- Fubp1 (far upstream element (FUSE) binding protein 1)
- Kmt2e (lysine (K)-specific methyltransferase 2E)
- Igll1 (immunoglobulin lambda-like polypeptide 1)
- Pdia6 (protein disulfide isomerase associated 6)
- Trp53 (transformation related protein 53)
- Ccdc39 (coiled-coil domain containing 39)
- Myc (Myc proto-oncogene, bHLH transcription factor)
- Nedd9 (neural precursor cell expressed, developmentally down-regulated gene 9)
- Dclre1c (DNA cross-link repair 1C)
- Lbr (lamin B receptor)
- Ercc1 (excision repair cross-complementing rodent repair deficiency, complementation group 1)
- Asb1 (ankyrin repeat and SOCS box-containing 1)
- Invs (inversin)
- Nfkb2 (nuclear factor of kappa light polypeptide gene enhancer in B cells 2, p49/p100)
- Hax1 (HCLS1 associated X-1)
- Ewsr1 (Ewing sarcoma breakpoint region 1)
- Odad3 (outer dynein arm docking complex subunit 3)
- Xrcc5 (X-ray repair complementing 5)
- Il31ra (interleukin 31 receptor A)
- Psph (phosphoserine phosphatase)
- Nodal (nodal growth differentiation factor)
- Pik3ap1 (phosphoinositide-3-kinase adaptor protein 1)
- Dnah11 (dynein, axonemal, heavy chain 11)
- Fgf7 (fibroblast growth factor 7)
- Agtpbp1 (ATP/GTP binding protein 1)
- Rpgrip1l (Rpgrip1-like)
- Serpini2 (serine (or cysteine) peptidase inhibitor, clade I, member 2)
- Kit (Kit proto-oncogene receptor tyrosine kinase)
- Fig4 (FIG4 phosphoinositide 5-phosphatase)
- Dnajc11 (DnaJ heat shock protein family (Hsp40) member C11)
- Bag4 (BCL2-associated athanogene 4)
- Pitx2 (paired-like homeodomain transcription factor 2)
- Chtop (chromatin target of PRMT1)
- Bcl6 (B cell leukemia/lymphoma 6)
- Ap1b1 (adaptor protein complex AP-1, beta 1 subunit)
- Ifngr1 (interferon gamma receptor 1)
- Rag2 (recombination activating gene 2)
- Ing5 (inhibitor of growth family, member 5)
- Cys1 (cystin 1)
- Brca2 (breast cancer 2, early onset)
- Flt3l (FMS-like tyrosine kinase 3 ligand)
- Cdkn1b (cyclin dependent kinase inhibitor 1B)
- Rag1 (recombination activating 1)
- Hoxa9 (homeobox A9)
- Cep290 (centrosomal protein 290)
- Nlk (nemo like kinase)
- Pou2af1 (POU domain, class 2, associating factor 1)
- Tle4 (transducin-like enhancer of split 4)
- Lyn (Lyn proto-oncogene, Src family tyrosine kinase)
- Fgf23 (fibroblast growth factor 23)
- Tnfsf13b (tumor necrosis factor (ligand) superfamily, member 13b)
- Cacybp (calcyclin binding protein)
- Igf2bp1 (insulin-like growth factor 2 mRNA binding protein 1)
- Pfdn1 (prefoldin 1)
- Mdm2 (MDM2 proto-oncogene)
- Pikfyve (phosphoinositide kinase, FYVE type zinc finger containing)
- Klrk1 (killer cell lectin-like receptor subfamily K, member 1)
- Traf3 (TNF receptor-associated factor 3)
- Cfc1 (cryptic, EGF-CFC family member 1)
- Rps27l (ribosomal protein S27-like)
- Cd3g (CD3 antigen, gamma polypeptide)
- Mybl1 (Myb proto-oncogene like 1)
- Igkc (immunoglobulin kappa constant)
- Ppp1r18 (protein phosphatase 1, regulatory subunit 18)
- Hoxb4 (homeobox B4)
- Rhoh (ras homolog family member H)
- Rabl3 (RAB, member RAS oncogene family-like 3)
- Rras2 (RAS oncogene related 2)
- Kat6a (K(lysine) acetyltransferase 6A)
- Gimap5 (GTPase, IMAP family member 5)
- Jarid2 (jumonji and AT-rich interaction domain containing 2)
- Daw1 (dynein assembly factor with WDR repeat domains 1)
- Odad2 (outer dynein arm docking complex subunit 2)
- Smad3 (SMAD family member 3)
- Pik3cd (phosphatidylinositol-4,5-bisphosphate 3-kinase catalytic subunit delta)
- Amer1 (APC membrane recruitment 1)
- Akap13 (A kinase anchor protein 13)
- Sp4 (trans-acting transcription factor 4)
- Rassf2 (Ras association (RalGDS/AF-6) domain family member 2)
- Bach2 (BTB and CNC homology, basic leucine zipper transcription factor 2)
- Zic3 (zinc finger protein of the cerebellum 3)
- Abl1 (Abl proto-oncogene 1, non-receptor tyrosine kinase)
- Msi2 (musashi RNA-binding protein 2)
- Cdk6 (cyclin dependent kinase 6)
- Il2rg (interleukin 2 receptor, gamma chain)
- Foxn1 (forkhead box N1)
- Gon4l (gon-4 like)
- Xrcc6 (X-ray repair cross complementing 6)
- Klhl6 (kelch-like 6)
- Sinhcaf (SIN3-HDAC complex associated factor)

Exact source: MP:0000694
